Organism: Homo sapiens
Source: Harmonizome dataset dbGAP Gene-Trait Associations
Set type: trait
Association: gene-trait associations curated from genetic association studies
Measurement: genetic association by data aggregation from genome-wide association and other genetic association studies

Genes (385):
ZBTB38 CDK6 HMGA2 ADGRG6 UQCC1 LCORL SLC25A51 WWC3 BICRAL EFEMP1 ILRUN HHIP PPARD PARD3B JAZF1 PTCH1 FAM184A DYM NXPH2 ARHGEF1 MAP3K3 TRIP11 SYN3 MYOM3 PLAG1
PDE4D ACAN ADAP2 SERPINH1 ACSS3 DIS3L2 GNA12 XKR6 CABLES1 ZNF678 TSEN15 PPP1R1C LIN28B ANTXR1 C1orf94 ZNF462 SCMH1 HMGA1 NHEJ1 QSOX2 SMIM29 ADAMTSL3 CCDC88A DNM3 TNXB
ADAMTS17 DOT1L PRKCA SYNE1 IGF1 ARHGAP10 USH2A VAV1 ADGRD1 CATSPER4 SH3GL3 CHD7 CEP63 LTBP1 THSD7A RAB28 TTLL5 TMED10 TNFAIP6 EML6 CS SAMSN1 MCTP1 IMMP2L MAGI1
SLC35F3 KLHL1 COL27A1 ATP13A2 TNRC6B NLRP11 LRRC7 KIAA1549L SRBD1 PIGF DYNC2I1 SLC35A5 RGS6 SLC1A3 ADGRB3 DCLK1 DIRC3 NUP153 CYP19A1 WLS SMYD3 FUBP3 EFR3B RPP21 ARHGAP26
GABRB3 RYR2 PRUNE2 EPCIP SULF1 PAPPA ADAMTS10 EHBP1 TRIM39 CUBN CYP2C18 TEX15 LRP1B FGD4 EYA1 SLC2A13 TMEM163 ITPK1 WDR72 TNS1 FSTL5 ZFAT CYP20A1 FREM1 ETV6
PDE3A CEP250 PLEKHA1 ZNF510 ANKFN1 GABRB1 QSER1 PLEK PRDM15 BPIFA3 CDH22 MUC7 UST SLC33A1 MPDZ SHISA6 MCC HOMER1 DLG2 LYRM4 PBX1 FARS2 ZGPAT ARFRP1 PALLD
KNDC1 KCNQ3 MRTFA FBN2 PPIL6 FHIP2A SLC12A6 HCG18 OR52T1P FASTKD2 MAGI2 ATF7 RAB40C SLC13A3 NFKB1 TUB KYNU FGF12 SLC39A9 BCR L3MBTL3 CDH13 ENPP2 EXT1 ANKRD60
ATXN8OS MYOM1 CYFIP2 COLGALT2 DGKH NTAN1 PDXDC1 C2CD2 NANS ATP8B1 RPS6KA5 PARPBP PEAK3 NUP37 SUPT3H TENT5D LDLRAD3 GAS7 PTGR1 GRIA1 CAMK1D ZBTB8A EVA1A DOCK2 INSYN2B
ADCK2 HMGXB3 HNF1B NCOR2 JAKMIP1 GALNT16 CPA6 BNC2 PDE10A COMMD10 IL13 MINDY4 NLGN1 NTM ACVR1 PARP4P2 ATXN1 COL4A6 XYLT1 LINC01530 SMAD3 CBR4 VAC14 ABLIM1 PON1
KCMF1 SLC1A2 ITIH5 CRYL1 PRKG1 OR52B6 LIME1 SLC2A4RG EGFR NIPBL CPHL1P MEOX1 ITGBL1 SIPA1L3 CACNA1B LAMA1 ANK1 BRAF RBM43 ESR1 GXYLT2 ZC3H11A CCSER1 COL6A5 NR3C2
VWF COL4A5 RIPOR2 CCDC40 COL6A3 TGM4 NEK6 SLC39A12 ZHX2 TRIM14 DNAJA4 LAMB1 CSMD1 UNC5C GABBR2 SMURF1 CDH10 KLHL25 RBFOX1 IL1RAP MYL1 GYS1 GRIP1 ESRRG APP
SVIL BCAS1 NEB SPOCK3 KIF26B PTPRD ACMSD GDNF PAK1 DPP10 TLR1 PRKCG KCNK17 IGSF21 CMIP TBX5 MYOCD CNTN5 DCDC2C NARS1 ABCA4 WSB1 WWOX ANKRD20A8P DMXL2
APOOL MAST4 ALK TNFAIP8 CASP6 OVOS2P DOCK9 GCN1 CD96 CATSPERB MYO3B FLI1 PRKCB PPP1R14C ABCA13 CYYR1 TRHDE PCDH9 ATP5F1A SORCS2 SETX STK3 PLEKHA5 ZNF507 TSHZ2
EXOC2 A1CF FOXN3 SHISA9 MEGF10 VWA5B1 ANKRD6 TRPC4 MGAT4C ITGA5 ARG1 SERGEF SLC6A2 MYO1D MMRN2 OPRD1 OPRM1 LHPP ITPRID1 CRACD NANOGP1 NRG1 AKAP6 CEP85L MYOC
ROBO2 AGMO ITPR1 CHST11 TP63 PPARG ARHGEF10 ADGRB1 SKIC8 OR8B4 FBXL7 PCSK5 SMIM23 SPATA13 GFAP ADAMTSL1 RAP1B KLRF2 WEE2 ZNF750 TBCD SLC1A1 ALDH1A1 FMNL3 RHOBTB1
CNTN4 NLGN4X ATIC NPHP4 DDAH1 NR3C1 NR5A2 TMTC1 GPHN STEAP4

Gene set: Body Height
The distance from the sole to the crown of the head with body standing on a flat surface and fully extended. (Experimental Factor Ontology, EFO_0004339)
